Set: progestin
Species: Homo sapiens
Database: Harmonizome dataset GeneRIF Biological Term Annotations
Description: A synthetic progestogen. (Chemical Entities of Biological Interest Ontology, CHEBI_59826)
Set type: biological term
Association: gene-biological term associations from literature-supported statements describing functions of genes
Measurement: association by literature curation

Genes (19):
- FKBP5 (FKBP prolyl isomerase 5)
- HOXA10 (homeobox A10)
- NPTX1 (neuronal pentraxin 1)
- PAQR7 (progestin and adipoQ receptor family member 7)
- MPO (myeloperoxidase)
- PGR (progesterone receptor)
- MIR16-1 (microRNA 16-1)
- F2R (coagulation factor II thrombin receptor)
- MAPK1 (mitogen-activated protein kinase 1)
- GPER1 (G protein-coupled estrogen receptor 1)
- ESR1 (estrogen receptor 1)
- KRT5 (keratin 5)
- BIRC5 (baculoviral IAP repeat containing 5)
- EZH2 (enhancer of zeste 2 polycomb repressive complex 2 subunit)
- PTP4A2 (protein tyrosine phosphatase 4A2)
- TOP2A (DNA topoisomerase II alpha)
- MAPK3 (mitogen-activated protein kinase 3)
- CAV1 (caveolin 1)
- IHH (Indian hedgehog signaling molecule)
